# transforming growth factor beta receptor activity, type II

Organism: Sus scrofa
Source: Gene Ontology annotations
Aspect: molecular function
Evidence codes: IEA electronic annotation

Combining with transforming growth factor beta to initiate a change in cell activity; upon ligand binding, binds to and catalyzes the phosphorylation of a type I TGF-beta receptor.

Genes annotated directly (2):
- AMHR2 (anti-Mullerian hormone receptor type 2): enables, IEA
- TGFBR2 (transforming growth factor beta receptor 2): enables, IEA

Identifier: GO:0005026
Synonyms: type II TGF-beta receptor activity; type II TGFbeta receptor activity; type II transforming growth factor beta receptor activity
Parent terms: is a transforming growth factor beta receptor activity
